# Cornelia de Lange syndrome 2

Organism: Xenopus tropicalis
Source: Alliance of Genome Resources disease annotations
Evidence codes: IEA electronic annotation

A Cornelia de Lange syndrome that has material basis in a mutation in the SMC1A gene, which encodes a subunit of the cohesin complex, on chromosome Xp11.

Associated genes (2):
- smc1a (structural maintenance of chromosomes 1A): implicated via orthology, IEA based on SMC1 (Dme), SMC1 (Sce), SMC1A (Hsa)
- smc1b (structural maintenance of chromosomes 1B): implicated via orthology, IEA based on SMC1 (Dme), SMC1 (Sce)

Identifier: DOID:0080506
Synonyms: CDLS2
Parent terms: is a X-linked dominant disease; is a Cornelia de Lange syndrome
